Organism: Homo sapiens
Source: Enrichr library Enrichr Users Contributed Lists 2020
Set type: gene lists contributed by users
Resource: https://maayanlab.cloud/Enrichr

Genes (107):
- UPP2 (uridine phosphorylase 2)
- EMC9 (ER membrane protein complex subunit 9)
- ADRB3 (adrenoceptor beta 3)
- CXCL1 (C-X-C motif chemokine ligand 1)
- SREBF1 (sterol regulatory element binding transcription factor 1)
- TNIP3 (TNFAIP3 interacting protein 3)
- KCNA2 (potassium voltage-gated channel subfamily A member 2)
- TRIB3 (tribbles pseudokinase 3)
- SERPINA6 (serpin family A member 6)
- HSD3B2 (hydroxy-delta-5-steroid dehydrogenase, 3 beta- and steroid delta-isomerase 2)
- GDF15 (growth differentiation factor 15)
- ATP6V0D2 (ATPase H+ transporting V0 subunit d2)
- GPNMB (glycoprotein nmb)
- GREM2 (gremlin 2, DAN family BMP antagonist)
- DYNC2LI1 (dynein cytoplasmic 2 light intermediate chain 1)
- E2F2 (E2F transcription factor 2)
- GSTP1 (glutathione S-transferase pi 1)
- ITGAD (integrin subunit alpha D)
- GAMT (guanidinoacetate N-methyltransferase)
- ST18 (ST18 C2H2C-type zinc finger transcription factor)
- BHLHE40 (basic helix-loop-helix family member e40)
- MARCO (macrophage receptor with collagenous structure)
- CD180 (CD180 molecule)
- ACOD1 (aconitate decarboxylase 1)
- COMP (cartilage oligomeric matrix protein)
- ACKR4 (atypical chemokine receptor 4)
- NEK2 (NIMA related kinase 2)
- CXCL2 (C-X-C motif chemokine ligand 2)
- SAA1 (serum amyloid A1)
- TEX14 (testis expressed 14, intercellular bridge forming factor)
- SAA2 (serum amyloid A2)
- CXCL3 (C-X-C motif chemokine ligand 3)
- RASAL3 (RAS protein activator like 3)
- IHH (Indian hedgehog signaling molecule)
- CHAC1 (ChaC glutathione specific gamma-glutamylcyclotransferase 1)
- SLC13A5 (solute carrier family 13 member 5)
- WDR6 (WD repeat domain 6)
- OSGIN1 (oxidative stress induced growth inhibitor 1)
- SDS (serine dehydratase)
- TRIM71 (tripartite motif containing 71)
- ABCG5 (ATP binding cassette subfamily G member 5)
- NOX4 (NADPH oxidase 4)
- LPL (lipoprotein lipase)
- DBP (D-box binding PAR bZIP transcription factor)
- CYP1A2 (cytochrome P450 family 1 subfamily A member 2)
- RNF186 (ring finger protein 186)
- TNF (tumor necrosis factor)
- PRKG2 (protein kinase cGMP-dependent 2)
- KLHDC7A (kelch domain containing 7A)
- SOAT2 (sterol O-acyltransferase 2)
- MYO5A (myosin VA)
- PIM1 (Pim-1 proto-oncogene, serine/threonine kinase)
- ADAMTS4 (ADAM metallopeptidase with thrombospondin type 1 motif 4)
- AK8 (adenylate kinase 8)
- F13A1 (coagulation factor XIII A chain)
- TMC3 (transmembrane channel like 3)
- HAUS4 (HAUS augmin like complex subunit 4)
- ITIH4 (inter-alpha-trypsin inhibitor heavy chain 4)
- SNN (stannin)
- HSD3B1 (hydroxy-delta-5-steroid dehydrogenase, 3 beta- and steroid delta-isomerase 1)
- CD5L (CD5 molecule like)
- SPRY4 (sprouty RTK signaling antagonist 4)
- ACY3 (aminoacylase 3)
- GJB3 (gap junction protein beta 3)
- HRH2 (histamine receptor H2)
- GGT6 (gamma-glutamyltransferase 6)
- SLC6A9 (solute carrier family 6 member 9)
- LRP8 (LDL receptor related protein 8)
- TK1 (thymidine kinase 1)
- RANBP3L (RAN binding protein 3 like)
- HSD17B6 (hydroxysteroid 17-beta dehydrogenase 6)
- SCARA5 (scavenger receptor class A member 5)
- INAFM2 (InaF motif containing 2)
- PSTPIP1 (proline-serine-threonine phosphatase interacting protein 1)
- ADAM11 (ADAM metallopeptidase domain 11)
- PPP1R36 (protein phosphatase 1 regulatory subunit 36)
- GADD45A (growth arrest and DNA damage inducible alpha)
- PKN3 (protein kinase N3)
- GCK (glucokinase)
- AMDHD2 (amidohydrolase domain containing 2)
- AZIN2 (antizyme inhibitor 2)
- BHLHE41 (basic helix-loop-helix family member e41)
- RD3 (RD3 regulator of GUCY2D)
- NKX2-6 (NK2 homeobox 6)
- RGS16 (regulator of G protein signaling 16)
- SNHG5 (small nucleolar RNA host gene 5)
- ABCG8 (ATP binding cassette subfamily G member 8)
- IL1R1 (interleukin 1 receptor type 1)
- INMT (indolethylamine N-methyltransferase)
- CCR2 (C-C motif chemokine receptor 2)
- MMP12 (matrix metallopeptidase 12)
- JUNB (JunB proto-oncogene, AP-1 transcription factor subunit)
- IZUMO4 (IZUMO family member 4)
- JUND (JunD proto-oncogene, AP-1 transcription factor subunit)
- DNAAF3 (dynein axonemal assembly factor 3)
- CCDC146 (coiled-coil domain containing 146)
- CFAP126 (cilia and flagella associated protein 126)
- PRPS2 (phosphoribosyl pyrophosphate synthetase 2)
- TNFRSF8 (TNF receptor superfamily member 8)
- ESPL1 (extra spindle pole bodies like 1, separase)
- EYA1 (EYA transcriptional coactivator and phosphatase 1)
- ACOT11 (acyl-CoA thioesterase 11)
- TBXA2R (thromboxane A2 receptor)
- KCNK10 (potassium two pore domain channel subfamily K member 10)
- SLC7A11 (solute carrier family 7 member 11)
- RFC3 (replication factor C subunit 3)
- ANGPTL8 (angiopoietin like 8)

Gene set: Liver ChRO seq Up genes
